Disease: listeriosis
Species: Homo sapiens
Database: Alliance of Genome Resources disease annotations
Description: A primary bacterial infectious disease that results in infection, has material basis in Listeria monocytogenes, which is transmitted by ingestion of contaminated food or raw milk or transmitted by congenital method. Ingestion of Listeria by pregnant women has symptom nausea, has symptom vomiting, has symptom diarrhea, has symptom fever, has symptom malaise, has symptom back pain, and has symptom headache. Maternal infection with Listeria can result in chorioamnionitis, premature labor, spontaneous abortion, or stillbirth.
Identifier: DOID:11573
Synonyms: infection by listeria monocytogenes; Listeria Infection; Listeria Infections; Listerioses
Parent terms: is a primary bacterial infectious disease; is a Gram-Positive Bacterial Infections
Evidence codes: IDA direct assay; IEA electronic annotation

Associated genes (2):
- IL15 (interleukin 15): marker via orthology, IEA based on Il15 (Rno)
- IL1RN (interleukin 1 receptor antagonist): implicated, IDA PMID:8855299
